Organism: Xenopus tropicalis
Source: Alliance of Genome Resources disease annotations
Evidence codes: IEA electronic annotation

Associated genes (1):
- bcor (BCL6 corepressor): implicated via orthology, IEA based on BCOR (Hsa), Bcor (Mmu)

Disease: syndromic microphthalmia 2
A syndromic microphthalmia characterized by ocular defects including microphthalmia, microcornea, and congentital cataract; facial dysmorphism including septate nasal cartilage with high nasal bridge; congenital heart defects, most commonly a septal defect; and dental anomalies, most commonly persistent primary teeth and radiculomegaly that has material basis in mutation in the BCL6 corepressor gene on chromosome Xp11.
Identifier: DOID:0111809
Synonyms: ANOP2; cataract-microphthalmia-radiculomegaly-cardiac septal defect syndrome; cataracts, microphthalmia, radiculomegaly and septal heart defects; MAA2; Marashi Gorlin syndrome; MCOPS2
Parent terms: is a X-linked dominant disease; is a syndromic microphthalmia; is a heart septal defect; is a cataract
